Organism: Homo sapiens
Source: Human Phenotype Ontology gene annotations

Genes with this phenotype in their diseases (26):
- DPP9 (dipeptidyl peptidase 9): Idiopathic pulmonary fibrosis (ORPHA:2032, frequent)
- SFTPA2 (surfactant protein A2): Idiopathic pulmonary fibrosis (ORPHA:2032, frequent)
- NHEJ1 (non-homologous end joining factor 1): Cernunnos-XLF deficiency (OMIM:611291, 1/1)
- DSP (desmoplakin): Idiopathic pulmonary fibrosis (ORPHA:2032, frequent)
- STN1 (STN1 subunit of CST complex): Idiopathic pulmonary fibrosis (ORPHA:2032, frequent)
- HLA-DPB1 (major histocompatibility complex, class II, DP beta 1): Chronic beryllium disease (ORPHA:133, frequent)
- SFTPA1 (surfactant protein A1): interstitial lung disease 1 (OMIM:619611, 3/4); Idiopathic pulmonary fibrosis (ORPHA:2032, frequent)
- ATP11A (ATPase phospholipid transporting 11A): Idiopathic pulmonary fibrosis (ORPHA:2032, frequent)
- IFIH1 (interferon induced with helicase C domain 1): immunodeficiency 95 (OMIM:619773, 1/1)
- NKX2-1 (NK2 homeobox 1): brain-lung-thyroid syndrome (OMIM:610978, 5/13)
- CSF2RB (colony stimulating factor 2 receptor subunit beta): surfactant metabolism dysfunction, pulmonary, 5 (OMIM:614370, 1/1)
- FAM13A (family with sequence similarity 13 member A): Idiopathic pulmonary fibrosis (ORPHA:2032, frequent)
- MUC5B (mucin 5B, oligomeric mucus/gel-forming): Idiopathic pulmonary fibrosis (ORPHA:2032, frequent)
- ABCA3 (ATP binding cassette subfamily A member 3): Idiopathic pulmonary fibrosis (ORPHA:2032, frequent); interstitial lung disease due to ABCA3 deficiency (OMIM:610921, 11/11)
- PDCD1 (programmed cell death 1): autoimmune disease with susceptibility to mycobacterium tuberculosis (OMIM:621004, 1/1)
- SFTPC (surfactant protein C): Idiopathic pulmonary fibrosis (ORPHA:2032, frequent); surfactant metabolism dysfunction, pulmonary, 2 (OMIM:610913, 6/6)
- TERT (telomerase reverse transcriptase): Idiopathic pulmonary fibrosis (ORPHA:2032, frequent)
- CSF2RA (colony stimulating factor 2 receptor subunit alpha): surfactant metabolism dysfunction, pulmonary, 4 (OMIM:300770, 2/2)
- SLC34A2 (solute carrier family 34 member 2): Pulmonary alveolar microlithiasis (ORPHA:60025, very rare)
- TERC (telomerase RNA component): Idiopathic pulmonary fibrosis (ORPHA:2032, frequent)
- AGR2 (anterior gradient 2, protein disulphide isomerase family member): respiratory infections, recurrent, and failure to thrive with or without diarrhea (OMIM:620233, 1/13)
- SFTPB (surfactant protein B): surfactant metabolism dysfunction, pulmonary, 1 (OMIM:265120, 12/15)
- CAPNS1 (calpain small subunit 1): primary pulmonary hypertension 6 (OMIM:620777, 2/3)
- EIF2AK4 (eukaryotic translation initiation factor 2 alpha kinase 4): Pulmonary capillary hemangiomatosis (ORPHA:199241, very frequent)
- RTEL1 (regulator of telomere elongation helicase 1): Idiopathic pulmonary fibrosis (ORPHA:2032, frequent)
- PARN (poly(A)-specific ribonuclease): Idiopathic pulmonary fibrosis (ORPHA:2032, frequent)

Further genes annotated to more specific terms (1):
- BMPR2 (bone morphogenetic protein receptor type 2)

Phenotype: Ground-glass opacification
On chest radiographs, ground-glass opacity appears as an area of hazy increased lung opacity, usually extensive, within which margins of pulmonary vessels may be indistinct. On CT scans, it appears as hazy increased opacity of lung, with preservation of bronchial and vascular margins. It is caused by partial filling of airspaces, interstitial thickening (due to fluid, cells, and/or fibrosis), partial collapse of alveoli, increased capillary blood volume, or a combination of these, the common factor being the partial displacement of air. Ground-glass opacity is less opaque than consolidation, in which bronchovascular margins are obscured.
Identifier: HP:0025179
Synonyms: GGO; Ground glass opacities
Parent terms: is a Pulmonary opacity
Child terms with annotated genes: Centrilobular ground-glass opacification on pulmonary HRCT (2)
